sporulation efficiency: decreased (part 1 of 2)
Saccharomyces cerevisiae S288C, Saccharomyces Genome Database phenotype annotations

The percentage of diploid cells in a population that undergo meiosis and form spores under sporulation-inducing conditions.

Genes whose perturbation gives this phenotype (430):
- BRO1: null, homozygous diploid, systematic mutation set PMID:12432101
- POX1: null, homozygous diploid, systematic mutation set PMID:12432101
- IRA1 (GTPase-activating protein IRA1): unspecified, homozygous diploid PMID:2540426
- ATG15: reduction of function, homozygous diploid PMID:11566994; null, homozygous diploid, systematic mutation set PMID:12432101
- MRX12: null, homozygous diploid, systematic mutation set, Visual inspection by light microscopy; Wild-type amount of dityrosine and wild-type DL:LL dityrosine PMID:11921089
- RPL2A: null, homozygous diploid, systematic mutation set PMID:14752166
- RPL2B: null, homozygous diploid, systematic mutation set PMID:14752166
- RPL14A: null, homozygous diploid, systematic mutation set PMID:14752166
- MDH1: null, homozygous diploid, systematic mutation set PMID:12432101
- VAC8: null, homozygous diploid, systematic mutation set PMID:12432101
- CBP3: null, homozygous diploid, systematic mutation set PMID:12432101
- COQ1: null, homozygous diploid, systematic mutation set PMID:12432101; null, homozygous diploid, systematic mutation set PMID:14752166
- SPO16: null, homozygous diploid, systematic mutation set PMID:14752166; null, homozygous diploid PMID:18297071
- SEC22: null, homozygous diploid, systematic mutation set PMID:12432101
- NPR2: null, homozygous diploid, systematic mutation set PMID:12432101; null, classical genetics, nitrogen starvation, sporulation is delayed as well as inefficient PMID:19521502; null, homozygous diploid, less than 13% of cells are sporulation proficient compared to nearly 50% of wt cells PMID:20154027
- CHS7: null, homozygous diploid, systematic mutation set PMID:12432101
- SWA2: null, homozygous diploid, systematic mutation set PMID:12432101
- RED1: null, homozygous diploid PMID:3413075
- SWM1: null, homozygous diploid, systematic mutation set PMID:12432101
- BAR1: null, homozygous diploid, systematic mutation set PMID:14752166
- PPH3: null, homozygous diploid, systematic mutation set PMID:14752166
- UBI4: null, homozygous diploid, systematic mutation set PMID:12432101; null, homozygous diploid, systematic mutation set PMID:14752166
- KAR4: null, homozygous diploid, systematic mutation set PMID:12432101
- HMG2: null, homozygous diploid, systematic mutation set PMID:12432101
- SUR7: null, classical genetics, 60% reduction relative to wild type PMID:11784867
- YNL184C: null, homozygous diploid, systematic mutation set PMID:14752166
- VPS55 (Vps55p): null, homozygous diploid, systematic mutation set PMID:12432101
- ATG12: null, homozygous diploid, systematic mutation set PMID:12432101; null, homozygous diploid, systematic mutation set PMID:14752166
- IME4: conditional, homozygous diploid, reduced temperature (20°C) PMID:4552504; null, homozygous diploid, less than 1 percent of mutant cells form asci PMID:12384598; null, heterozygous diploid, sporulation efficiency 35% compared to wild-type 80% PMID:17110333
- VAC7: null, homozygous diploid, systematic mutation set PMID:12432101
- PHO91: null, homozygous diploid, systematic mutation set, Visual inspection by light microscopy; Wild-type amount of dityrosine and wild-type DL:LL dityrosine PMID:11921089
- SEC2: repressible, classical genetics, Conditional mutant (CLB2pr-SEC2) in which upstream promoter region of SEC2 was replaced with CLB2 pr PMID:29293994
- RTF1: null, homozygous diploid, systematic mutation set PMID:12432101
- OSW2: null, homozygous diploid, systematic mutation set PMID:12432101
- ATG17: null, homozygous diploid, systematic mutation set PMID:12432101
- MGR2: null, homozygous diploid, systematic mutation set PMID:12432101
- YJR079W: null, homozygous diploid, systematic mutation set PMID:14752166
- MHO1: null, homozygous diploid, systematic mutation set PMID:12432101
- RAD23: null, homozygous diploid, systematic mutation set PMID:12432101
- ATG16: null, homozygous diploid, systematic mutation set PMID:12432101; null, homozygous diploid, systematic mutation set PMID:14752166
- COX23: null, homozygous diploid, systematic mutation set PMID:12432101; null, classical genetics PMID:29301906
- DIA2: null, homozygous diploid, systematic mutation set PMID:14752166
- RRT12: null, homozygous diploid, systematic mutation set PMID:12432101
- YMR173W-A: null, homozygous diploid, systematic mutation set PMID:14752166
- DID4: null, homozygous diploid, systematic mutation set PMID:12432101
- SAE2: null, homozygous diploid, systematic mutation set PMID:12432101; null, homozygous diploid, systematic mutation set PMID:14752166
- PEX12: null, homozygous diploid, systematic mutation set PMID:14752166
- TGS1: null, classical genetics, decreased ascus formation; 4% of WT levels PMID:21398639
- TIR1: null, homozygous diploid, systematic mutation set PMID:14752166
- ATG10: null, homozygous diploid, systematic mutation set PMID:12432101; null, homozygous diploid, systematic mutation set PMID:14752166
- MSD1: null, homozygous diploid, systematic mutation set PMID:12432101
- SYC1: null, homozygous diploid, systematic mutation set PMID:12432101
- FOB1: overexpression, homozygous diploid, decreased sporulation efficiency of young cells but not newborn cells PMID:19531355
- YHR210C (aldose 1-epimerase superfamily protein): null, homozygous diploid, systematic mutation set PMID:14752166
- SGF73: null, homozygous diploid, systematic mutation set PMID:12432101
- MMS4 (Mms4p): null, homozygous diploid, systematic mutation set PMID:14752166; null, classical genetics PMID:18615017
- VPS41: null, homozygous diploid, systematic mutation set PMID:12432101
- PET111: null, homozygous diploid, systematic mutation set PMID:14752166
- ADY2 (Ady2p): null, homozygous diploid, systematic mutation set PMID:12432101
- TGL3: null, homozygous diploid, systematic mutation set PMID:12432101
- SPO19: null, homozygous diploid, systematic mutation set PMID:12432101
- NEM1: null, classical genetics PMID:9822591; null, homozygous diploid, systematic mutation set PMID:12432101
- VPS30: null, homozygous diploid, systematic mutation set PMID:14752166
- ATG13: null, homozygous diploid, systematic mutation set PMID:12432101
- SDH4 (succinate dehydrogenase membrane anchor subunit SDH4): null, classical genetics PMID:29301906
- RIM8: unspecified, homozygous diploid PMID:8417990; null, homozygous diploid, systematic mutation set PMID:12432101
- MRP51: null, homozygous diploid, systematic mutation set PMID:12432101
- VMA4: null, homozygous diploid, systematic mutation set PMID:12432101
- IFM1: null, homozygous diploid, systematic mutation set PMID:12432101
- ABP1: null, homozygous diploid, threefold reduction relative to wildtype PMID:9190214
- ERV25: null, homozygous diploid, systematic mutation set PMID:14752166
- SPO74 (Spo74p): null, homozygous diploid, systematic mutation set PMID:12432101; null, homozygous diploid, systematic mutation set PMID:14752166
- SPO20: null, homozygous diploid, systematic mutation set PMID:12432101; null, homozygous diploid, systematic mutation set PMID:14752166
- CAT8: null, homozygous diploid, systematic mutation set PMID:12432101
- NDI1: null, homozygous diploid, systematic mutation set PMID:12432101; null, classical genetics PMID:29301906
- IME2: null, homozygous diploid, systematic mutation set PMID:12432101; null, homozygous diploid, systematic mutation set PMID:14752166
- ATG3: null, homozygous diploid, systematic mutation set PMID:12432101; null, homozygous diploid, systematic mutation set, Visual inspection by light microscopy; Wild-type amount of dityrosine and wild-type DL:LL dityrosine PMID:11921089
- MFM1: null, homozygous diploid, systematic mutation set PMID:12432101
- SKN1: null, homozygous diploid, systematic mutation set PMID:14752166
- CAF40: null, homozygous diploid, systematic mutation set PMID:12432101
- SRT1: null, homozygous diploid, systematic mutation set PMID:12432101
- QCR9: null, homozygous diploid, systematic mutation set PMID:12432101
- LDO16: null, homozygous diploid, systematic mutation set PMID:12432101
- BRE1: null, homozygous diploid, systematic mutation set PMID:12432101
- PXP1: null, homozygous diploid, systematic mutation set PMID:14752166
- SGF29: null, homozygous diploid, systematic mutation set PMID:12432101
- BIR1: null, heterozygous diploid, less than 25% form complete spores PMID:10468581; null, homozygous diploid, less than 5% form complete spores; morphology more typical of vegetative cells PMID:10468581
- EAF6 (Eaf6p): null, homozygous diploid, systematic mutation set PMID:14752166
- SSO2: null, homozygous diploid, systematic mutation set PMID:14752166
- IDH2: null, homozygous diploid, systematic mutation set PMID:12432101
- SNF1: null, homozygous diploid, systematic mutation set PMID:14752166
- ZIP2 (Zip2p): null, homozygous diploid, systematic mutation set PMID:12432101
- ATG9: null, homozygous diploid, systematic mutation set PMID:12432101; null, homozygous diploid, systematic mutation set PMID:14752166
- SDS3: null, homozygous diploid, systematic mutation set PMID:14752166
- YNL146W (uncharacterized protein): null, homozygous diploid, systematic mutation set PMID:14752166
- MON1: null, homozygous diploid, systematic mutation set PMID:12432101; null, homozygous diploid, systematic mutation set PMID:14752166
- SDH2: null, homozygous diploid, systematic mutation set PMID:12432101; null, homozygous diploid, systematic mutation set PMID:14752166; null, classical genetics PMID:29301906
- YDR417C: null, homozygous diploid, systematic mutation set PMID:12432101
- GEA1: null, homozygous diploid, systematic mutation set PMID:14752166
- SSP1: conditional, classical genetics, reduced temperature (20°C) PMID:4552504; null, homozygous diploid, systematic mutation set PMID:12432101; null, homozygous diploid, systematic mutation set PMID:14752166
- DOM34: null, homozygous diploid, permissive temperature (30°C) PMID:9584085; null, homozygous diploid, reduced temperature (15°C) PMID:9584085
- ATG31: null, homozygous diploid, systematic mutation set PMID:12432101
- RAD55: reduction of function, homozygous diploid, reduced temperature (23°C) PMID:7651402
- THP1: null, homozygous diploid PMID:10514570
- YMR196W: null, homozygous diploid, systematic mutation set PMID:12432101
- CBT1: null, homozygous diploid, systematic mutation set PMID:12432101
- PHO92: null, homozygous diploid, systematic mutation set PMID:12432101
- ARE2: null, homozygous diploid PMID:8798656
- PET494: null, homozygous diploid, systematic mutation set PMID:12432101
- COA1: null, homozygous diploid, systematic mutation set PMID:12432101
- SHC1: null, homozygous diploid, systematic mutation set PMID:12432101
- SSF1: null, homozygous diploid, systematic mutation set PMID:14752166
- CRS5: null, homozygous diploid, systematic mutation set PMID:14752166
- RMD5: null, homozygous diploid, systematic mutation set PMID:12432101
- SHY1: null, homozygous diploid, systematic mutation set PMID:12432101
- GPX2 (glutathione peroxidase GPX2): null, homozygous diploid, systematic mutation set PMID:12432101
- LIP2 (lipoyl(octanoyl) transferase LIP2): null, homozygous diploid, systematic mutation set PMID:12432101
- CHS3: null, homozygous diploid, systematic mutation set PMID:12432101
- COX9: null, classical genetics PMID:29301906
- LGE1: null, homozygous diploid, systematic mutation set PMID:12432101
- YGR122W: null, homozygous diploid, systematic mutation set PMID:12432101
- YNR042W: null, homozygous diploid, systematic mutation set PMID:12432101
- SPO77: null, homozygous diploid, systematic mutation set PMID:12432101; null, homozygous diploid, systematic mutation set PMID:14752166
- RIM101: unspecified, homozygous diploid PMID:8417990; null, homozygous diploid, systematic mutation set PMID:12432101
- YDL118W: null, homozygous diploid, systematic mutation set PMID:12432101
- KGD2: null, homozygous diploid, systematic mutation set PMID:12432101
- DSS1: null, homozygous diploid, systematic mutation set PMID:12432101
- TYS1 (tyrosine--tRNA ligase TYS1): conditional, homozygous diploid PMID:11410349
- CLB5: null, homozygous diploid, systematic mutation set PMID:12432101; null, homozygous diploid, systematic mutation set PMID:14752166
- QCR2: null, classical genetics PMID:29301906
- MAF1: null, homozygous diploid, systematic mutation set PMID:12432101
- MRPL33: null, homozygous diploid, systematic mutation set PMID:12432101
- DID2: null, homozygous diploid, systematic mutation set PMID:12432101
- SAC7: null, homozygous diploid, less than 1% tetrads on sporulation media PMID:2183030; null, homozygous diploid, systematic mutation set PMID:12432101
- ULP1 (SUMO protease ULP1): conditional, homozygous diploid, permissive temperature (24°C), tetrad and dyad frequency, as well as spore viability are decreased, indicative of a meiotic defect PMID:15169880
- PET117: null, homozygous diploid, systematic mutation set PMID:12432101
- RMD9: null, homozygous diploid, systematic mutation set PMID:14752166
- ASE1: null, homozygous diploid, systematic mutation set PMID:14752166
- PFS1: null, homozygous diploid, systematic mutation set PMID:12432101
- VPS27: null, homozygous diploid, systematic mutation set PMID:12432101; null, homozygous diploid, systematic mutation set PMID:14752166
- CIT1: null, homozygous diploid, systematic mutation set PMID:12432101
- ATG2: null, homozygous diploid, systematic mutation set PMID:12432101; null, homozygous diploid, systematic mutation set PMID:14752166
- BDF1: reduction of function, homozygous diploid PMID:28068333
- OSW1: null, homozygous diploid, systematic mutation set PMID:12432101
- GRX3: null, homozygous diploid, systematic mutation set PMID:14752166
- OPI8: null, homozygous diploid, systematic mutation set PMID:12432101
- HHO1: null, homozygous diploid PMID:9516420; null, homozygous diploid PMID:22586276
- SPO24: null, heterozygous diploid, 22.5% of cells sporulate versus 68.5% for wild-type PMID:25127041; null, homozygous diploid, 15% of cells sporulate versus 68.5% for wild-type PMID:25127041
- FKS3: null, homozygous diploid, systematic mutation set PMID:12432101
- POP2: null, homozygous diploid, systematic mutation set PMID:12432101
- YGR111W: null, homozygous diploid, systematic mutation set PMID:14752166
- ISC10: null, homozygous diploid, systematic mutation set PMID:12432101; null, homozygous diploid, systematic mutation set PMID:14752166
- IES3: null, homozygous diploid, systematic mutation set PMID:12432101
- YBR174C: null, homozygous diploid, systematic mutation set PMID:12432101
- SCO1: null, homozygous diploid, systematic mutation set PMID:14752166
- RSM28: null, homozygous diploid, systematic mutation set PMID:12432101
- ICL1: null, homozygous diploid, systematic mutation set PMID:12432101
- MND1: null, homozygous diploid, systematic mutation set, Visual inspection by light microscopy; Wild-type amount of dityrosine and wild-type DL:LL dityrosine PMID:11921089
- SWS2: null, homozygous diploid, systematic mutation set PMID:14752166
- YGR051C: null, homozygous diploid, systematic mutation set PMID:14752166
- SPO73: null, homozygous diploid, systematic mutation set PMID:12432101
- ATG7: null, homozygous diploid, systematic mutation set PMID:12432101; null, homozygous diploid, systematic mutation set PMID:14752166
- RIM15 (protein kinase RIM15): null, homozygous diploid PMID:9744870; unspecified, homozygous diploid PMID:8417990; null, homozygous diploid, systematic mutation set PMID:12432101
- MEI5: null, homozygous diploid, systematic mutation set PMID:14752166
- COX10: null, homozygous diploid, systematic mutation set PMID:12432101; null, homozygous diploid, systematic mutation set PMID:14752166
- MRS1: null, homozygous diploid, systematic mutation set PMID:12432101
- AAT2: null, homozygous diploid, systematic mutation set PMID:12432101
- DOA1: null, homozygous diploid, systematic mutation set PMID:12432101
- GPA2: activation, heterozygous diploid, 11.1% sporulated compared to 42.1% in wt PMID:9524122
- UBP3: reduction of function, heterozygous diploid, ~75% of homozygous diploid WT PMID:16997324; reduction of function, homozygous diploid, ~10% of homozygous diploid WT PMID:16997324
- ZIP1: null, homozygous diploid, systematic mutation set PMID:12432101; null, homozygous diploid, systematic mutation set PMID:14752166; null, homozygous diploid PMID:18297071
- CBC2: null, homozygous diploid, systematic mutation set PMID:12432101
- MER1: null, homozygous diploid, systematic mutation set PMID:14752166
- MDM30: null, classical genetics PMID:16790496
- SLZ1: null, homozygous diploid, systematic mutation set PMID:12432101; null, homozygous diploid, systematic mutation set, Visual inspection by light microscopy; Wild-type amount of dityrosine and wild-type DL:LL dityrosine PMID:11921089
- SPO21: null, homozygous diploid, systematic mutation set PMID:12432101; null, homozygous diploid, systematic mutation set PMID:14752166
- YOR029W: null, homozygous diploid, systematic mutation set PMID:14752166
- NPR3: null, homozygous diploid, systematic mutation set PMID:12432101; null, classical genetics, nitrogen starvation, sporulation is delayed as well as inefficient PMID:19521502
- ENT4: null, homozygous diploid, systematic mutation set PMID:14752166
- NAM8: null, homozygous diploid, systematic mutation set PMID:12432101
- ATP2 (F1F0 ATP synthase subunit beta): null, classical genetics PMID:29301906
- SPS1: reduction of function, homozygous diploid, 4% of cells sporulate, as compared to 80.7% of wild-type cells; spores that are formed appear wild-t PMID:25409301; reduction of function, homozygous diploid, 6.8% of cells sporulate, as compared to 80.7% of wild-type cells PMID:25409301
- SNF8: null, homozygous diploid, percent of cells forming 4-spored asci; less than 1% PMID:1752413; null, homozygous diploid, systematic mutation set PMID:12432101
- SPO7: null, classical genetics PMID:9822591; conditional, classical genetics, reduced temperature (20°C) PMID:4552504; null, homozygous diploid, systematic mutation set PMID:12432101
- CCR4: null, homozygous diploid, systematic mutation set PMID:12432101
- YML009W-B: null, homozygous diploid, systematic mutation set PMID:12432101
- THR4: null, homozygous diploid, systematic mutation set PMID:12432101
- SSN3: null, homozygous diploid, systematic mutation set PMID:12432101
- PMS1: null, classical genetics PMID:8264608
- VID30: null, homozygous diploid, systematic mutation set PMID:12432101
- FAR11 (Far11p): null, homozygous diploid, systematic mutation set PMID:14752166
- ATG1: null, homozygous diploid, systematic mutation set PMID:12432101; null, homozygous diploid, systematic mutation set PMID:14752166
- HOS2: null, homozygous diploid PMID:9639312
- HPR1: null, homozygous diploid, 56% viable spores in vs. 97% in WT PMID:22878416
- RIM9: unspecified, homozygous diploid PMID:8417990; null, homozygous diploid, systematic mutation set PMID:12432101
- NUR1 (Nur1p): null, homozygous diploid, systematic mutation set PMID:14752166
- SCJ1: null, homozygous diploid, systematic mutation set PMID:14752166
- ATP17: null, homozygous diploid, systematic mutation set PMID:12432101
- VPS4: null, homozygous diploid, systematic mutation set PMID:12432101
- YOR333C: null, homozygous diploid, systematic mutation set PMID:12432101
- RMR1: null, homozygous diploid, systematic mutation set PMID:12432101
- KGD1: null, homozygous diploid, systematic mutation set PMID:12432101
- SEI1: null, homozygous diploid, systematic mutation set PMID:12432101
- CLG1: null, homozygous diploid, systematic mutation set PMID:12432101
- VPS13: null, homozygous diploid, systematic mutation set PMID:12432101; null, homozygous diploid, systematic mutation set PMID:14752166
- SPT3 (transcriptional regulator SPT3): null, homozygous diploid, systematic mutation set PMID:12432101
- EUG1: null, homozygous diploid, systematic mutation set PMID:12432101
- MSO1 (Mso1p): null, homozygous diploid, systematic mutation set PMID:12432101; null, homozygous diploid, systematic mutation set, Visual inspection by light microscopy; Wild-type amount of dityrosine and wild-type DL:LL dityrosine PMID:11921089; null, homozygous diploid, systematic mutation set PMID:14752166
- AGE2: null, homozygous diploid, systematic mutation set PMID:14752166
- CBS2: null, homozygous diploid, systematic mutation set PMID:12432101
- BSD2: null, homozygous diploid, systematic mutation set PMID:14752166
- CHS5 (Chs5p): null, homozygous diploid, systematic mutation set PMID:12432101
- DMO1: null, classical genetics PMID:12432101; null, homozygous diploid, systematic mutation set PMID:12432101
